# regulation of glucocorticoid metabolic process

Organism: Gallus gallus
Source: Gene Ontology annotations
Aspect: biological process
Evidence codes: IEA electronic annotation

Any process that modulates the frequency, rate or extent of the chemical reactions and pathways involving glucocorticoids.

Genes annotated directly (1):
- STUB1 (STIP1 homology and U-box containing protein 1): involved in, IEA

Further genes annotated to more specific terms (7):
- BMP2 (bone morphogenetic protein 2)
- BMP5 (bone morphogenetic protein 5)
- DGKQ (diacylglycerol kinase theta)
- DKK3 (dickkopf WNT signaling pathway inhibitor 3)
- H6PD (hexose-6-phosphate dehydrogenase (glucose 1-dehydrogenase))
- MC2R (melanocortin 2 receptor)
- REST (RE1 silencing transcription factor)

Identifier: GO:0031943
Synonyms: regulation of glucocorticoid metabolism
Parent terms: is a regulation of steroid metabolic process; is a regulation of hormone metabolic process
Regulates: regulates glucocorticoid metabolic process
Child terms with annotated genes: regulation of glucocorticoid biosynthetic process (7)
